Disease: spinocerebellar ataxia with axonal neuropathy 2
Species: Xenopus tropicalis
Database: Alliance of Genome Resources disease annotations
Description: An autosomal recessive cerebellar ataxia that is characterized by the onset of ataxia between age three and thirty including axonal sensorimotor neuropathy, cerebellar atrophy and elevated alpha-fetoprotein that has material basis in homozygous or compound heterozygous mutation in the SETX gene on chromosome 9q34.13. Oculomotor apraxia is common, but not universal.
Identifier: DOID:0050755
Synonyms: AOA2; ataxia-ocular apraxia 2; ataxia-oculomotor apraxia 2; ataxia with oculomotor apraxia; ataxia with oculomotor apraxia type 2; autosomal recessive spinocerebellar ataxia 1
Parent terms: is a apraxia; is a Autosomal Recessive Spinocerebellar Ataxia with Axonal Neuropathy
Evidence codes: IEA electronic annotation

Associated genes (1):
- setx (senataxin): implicated via orthology, IEA based on SEN1 (Sce), SETX (Hsa)
